Organism: Candidozyma auris
Source: Gene Ontology annotations
Aspect: biological process
Evidence codes: IEA electronic annotation

Genes annotated directly: acts upstream of or within, IEA (68):
- B9J08_000074
- B9J08_000131
- B9J08_000287
- B9J08_000748
- B9J08_000861
- B9J08_001102
- B9J08_001347
- B9J08_001424
- B9J08_001563
- B9J08_001709
- B9J08_001817
- B9J08_001959
- B9J08_002088
- B9J08_002150
- B9J08_003967
- B9J08_003972
- B9J08_004729
- B9J08_004902
- B9J08_005334
- CJI97_000079
- CJI97_000087
- CJI97_000103
- CJI97_000136
- CJI97_000146
- CJI97_000270
- CJI97_000288
- CJI97_000289
- CJI97_000348
- CJI97_000749
- CJI97_001021
- CJI97_001180
- CJI97_001257
- CJI97_001429
- CJI97_001504
- CJI97_001560
- CJI97_001631
- CJI97_002144
- CJI97_002279
- CJI97_002371
- CJI97_002478
- CJI97_002661
- CJI97_002688
- CJI97_002874
- CJI97_002952
- CJI97_002965
- CJI97_003040
- CJI97_003337
- CJI97_003340
- CJI97_003356
- CJI97_003436
- CJI97_003505
- CJI97_003520
- CJI97_003672
- CJI97_003742
- CJI97_003945
- CJI97_003961
- CJI97_004037
- CJI97_004051
- CJI97_004055
- CJI97_004722
- CJI97_004871
- CJI97_004912
- CJI97_004928
- CJI97_004986
- CJI97_005039
- CJI97_005114
- CJI97_005417
- PDE2 (3',5'-cyclic-nucleotide phosphodiesterase PDE2)

Further genes annotated to more specific terms (130):
- CJI97_004128
- CJI97_001489
- B9J08_004596
- CJI97_000582
- B9J08_004955
- B9J08_001117
- B9J08_004762
- B9J08_005114
- B9J08_005013
- CNB1 (calcineurin regulatory subunit B)
- B9J08_004578
- CJI97_000066
- TAO3
- B9J08_003430
- B9J08_002069
- B9J08_000432
- B9J08_003037
- B9J08_003589
- B9J08_003424
- CJI97_003380
- B9J08_000404
- B9J08_005418
- B9J08_002736
- B9J08_003281
- BCY1 (cAMP-dependent protein kinase regulatory subunit BCY1)
- B9J08_000822
- B9J08_005447
- B9J08_003599
- B9J08_001138
- B9J08_001348
- B9J08_003700
- B9J08_005216
- CJI97_003775
- CJI97_002201
- GPA2 (guanine nucleotide-binding protein subunit alpha)
- B9J08_000722
- CJI97_000189
- B9J08_005144
- B9J08_003893
- B9J08_002819
- B9J08_001868
- B9J08_000060
- CJI97_005019
- B9J08_005367
- B9J08_005030
- B9J08_000726
- B9J08_005009
- B9J08_003937
- B9J08_002060
- CJI97_000335
- B9J08_001824
- RAS1 (Ras family GTPase RAS1)
- MEC3 (Mec3p)
- CJI97_004369
- B9J08_000269
- B9J08_002701
- B9J08_003878
- B9J08_000109
- CJI97_000062
- CJI97_003402
- CJI97_004292
- B9J08_001647
- B9J08_004954
- B9J08_001703
- B9J08_002749
- B9J08_004227
- B9J08_003361
- B9J08_005450
- B9J08_003873
- B9J08_003868
- B9J08_003077
- B9J08_005094
- B9J08_003922
- B9J08_005411
- B9J08_001075
- B9J08_000729
- CJI97_000412
- CJI97_001217
- B9J08_000473
- CJI97_000979
- CNA1
- B9J08_003241
- B9J08_000510
- B9J08_004166
- CJI97_004409
- TPK2 (cAMP-dependent protein kinase catalytic subunit)
- B9J08_005102
- CJI97_004693
- B9J08_000353
- B9J08_000056
- CJI97_002365
- B9J08_000235
- B9J08_002322
- B9J08_005083
- B9J08_000549
- B9J08_004757
- CJI97_002048
- MEC1 (protein kinase MEC1)
- B9J08_001300
- CJI97_002260
- IRA2 (Ras GTPase activating protein IRA2)
- CJI97_004577
- B9J08_003732
- CDC25
- B9J08_001001
- B9J08_000412
- B9J08_002487
- CJI97_005533
- B9J08_001611
- B9J08_003624
- CJI97_001305
- CJI97_001819
- CJI97_000723
- B9J08_000580
- CJI97_003175
- B9J08_004262
- CJI97_000511
- CJI97_005168
- CJI97_005198
- CYR1 (adenylate cyclase)
- B9J08_000480
- B9J08_004369
- B9J08_001800
- B9J08_005136
- B9J08_002829
- B9J08_005412
- B9J08_005458
- B9J08_002497
- B9J08_005249
- B9J08_002083

GO term: signal transduction
The cellular process in which a signal is conveyed to trigger a change in the activity or state of a cell. Signal transduction begins with reception of a signal (e.g. a ligand binding to a receptor or receptor activation by a stimulus such as light), or for signal transduction in the absence of ligand, signal-withdrawal or the activity of a constitutively active receptor. Signal transduction ends with regulation of a downstream cellular process, e.g. regulation of transcription or regulation of a metabolic process. Signal transduction covers signaling from receptors located on the surface of the cell and signaling via molecules located within the cell. For signaling between cells, signal transduction is restricted to events at and within the receiving cell.
Identifier: GO:0007165
Parent terms: is a cellular process; is a regulation of cellular process; part of cell communication; part of signaling; part of cellular response to stimulus
Child terms with annotated genes: G protein-coupled receptor signaling pathway (14); carbohydrate mediated signaling (5); intracellular signal transduction (157)
